microRNA: mmu-miR-7021-5p
Species: Mus musculus
Database: DIANA-TarBase v9

Targets supported by HITS-CLIP (5):
- Net1 (neuroepithelial cell transforming gene 1)
- Trp53inp1 (transformation related protein 53 inducible nuclear protein 1)
- B3gnt7 (UDP-GlcNAc:betaGal beta-1,3-N-acetylglucosaminyltransferase 7)
- Hycc2 (hyccin PI4KA lipid kinase complex subunit 2)
- Rspry1 (ring finger and SPRY domain containing 1)
